# Right-Sided Stomach MP:0010808

Organism: Mus musculus
Source: Enrichr library MGI Mammalian Phenotype Level 4 2024
Set type: genes associated with a phenotype
Resource: http://www.informatics.jax.org/

Genes (28):
Ccdc39, Cfap45, Cfc1, Daw1, Dnaaf2, Dnaaf4, Dnah11, Dnah5, Drc4, Dynll1, Enkur, Foxh1, Foxj1, Ift122, Invs, Mbd4, Megf8, Mmp21, Nat8, Odad2, Pierce1, Pkd1l1, Pkd2, Tbc1d32, Tctn2,
Tmem67, Zic2, Zic3
